Organism: Sus scrofa
Source: Gene Ontology annotations
Aspect: biological process
Evidence codes: IBA biological aspect of ancestor; IEA electronic annotation

Genes annotated directly (2):
- MTUS1 (microtubule associated scaffold protein 1): involved in, IBA
- PTK2B (protein tyrosine kinase 2 beta): involved in, IEA

Further genes annotated to more specific terms (14):
LOC110260995, C3AR1, LOC100737180, MDK, RARRES2, MIF, CMKLR1, MSTN, STAP1, CSF1, AKIRIN1, C5, C5AR1, TNFSF18

GO term: regulation of macrophage chemotaxis
Any process that modulates the rate, frequency or extent of macrophage chemotaxis. Macrophage chemotaxis is the movement of a macrophage in response to an external stimulus.
Identifier: GO:0010758
Parent terms: is a regulation of leukocyte chemotaxis; is a regulation of macrophage migration
Regulates: regulates macrophage chemotaxis
Child terms with annotated genes: positive regulation of macrophage chemotaxis (11); negative regulation of macrophage chemotaxis (3)
